GO term: positive regulation of androgen secretion
Species: Macaca mulatta
Database: Gene Ontology annotations
Description: Any process that activates or increases the frequency, rate or extent of androgen secretion.
Identifier: GO:2000836
Parent terms: is a positive regulation of steroid hormone secretion; is a regulation of androgen secretion
Regulates: positively regulates androgen secretion
Aspect: biological process
Evidence codes: IEA electronic annotation; ISS sequence or structural similarity

Genes annotated directly (1):
- NKX3-1 (NK3 homeobox 1): involved in, IEA; ISS
